Disease: Warsaw breakage syndrome
Species: Xenopus tropicalis
Database: Alliance of Genome Resources disease annotations
Description: A syndrome mainly characterized by severe congenital microcephaly, growth restriction, and sensorineural hearing loss due to cochlear hypoplasia and that has material basis in homozygous or compound heterozygous mutation in the DDX11 gene on chromosome 12p11.
Identifier: DOID:0060535
Synonyms: WABS
Parent terms: is a autosomal recessive disease; is a syndrome; is a Chromosome Breakage
Evidence codes: IEA electronic annotation

Associated genes (1):
- ddx11 (DEAD/H-box helicase 11): implicated via orthology, IEA based on CHL1 (Sce), DDX11 (Hsa), ddx11 (Dre)
